GO term: axon cytoplasm
Species: Canis lupus familiaris
Database: Gene Ontology annotations
Description: Any cytoplasm that is part of a axon.
Identifier: GO:1904115
Synonyms: axoplasm
Parent terms: is a neuron projection cytoplasm; part of axon
Aspect: cellular component
Evidence codes: IEA electronic annotation

Genes annotated directly: located in, IEA (34):
- ACTR10 (actin related protein 10)
- AP3B1 (adaptor related protein complex 3 subunit beta 1)
- AP3B2 (adaptor related protein complex 3 subunit beta 2)
- AP3D1 (adaptor related protein complex 3 subunit delta 1)
- AP3M1 (adaptor related protein complex 3 subunit mu 1)
- AP3M2 (adaptor related protein complex 3 subunit mu 2)
- AP3S1 (adaptor related protein complex 3 subunit sigma 1)
- AP3S2 (adaptor related protein complex 3 subunit sigma 2)
- ARL8A (ARF like GTPase 8A)
- ARL8B (ADP ribosylation factor like GTPase 8B)
- ARMC10 (armadillo repeat containing 10)
- ARMCX1 (armadillo repeat containing X-linked 1)
- ARMCX2 (armadillo repeat containing X-linked 2)
- ARMCX3 (armadillo repeat containing X-linked 3)
- ARMCX6 (armadillo repeat containing X-linked 6)
- BLOC1S1 (biogenesis of lysosomal organelles complex 1 subunit 1)
- BLOC1S2 (biogenesis of lysosomal organelles complex 1 subunit 2)
- BLOC1S3 (biogenesis of lysosomal organelles complex 1 subunit 3)
- BLOC1S4 (biogenesis of lysosomal organelles complex 1 subunit 4)
- DTNBP1 (dystrobrevin binding protein 1)
- DYNC1H1 (dynein cytoplasmic 1 heavy chain 1)
- HAP1 (huntingtin associated protein 1)
- HDAC6 (histone deacetylase 6)
- HIF1A (hypoxia inducible factor 1 subunit alpha)
- HSBP1 (heat shock factor binding protein 1)
- HSPB1 (heat shock protein family B (small) member 1)
- KIF5B (kinesin family member 5B)
- MGARP (mitochondria localized glutamic acid rich protein)
- NEFL (neurofilament light chain)
- SYBU (syntabulin)
- TMEM108 (transmembrane protein 108)
- TRAK1 (trafficking kinesin protein 1)
- TRAK2 (trafficking kinesin protein 2)
- TRIM46 (tripartite motif containing 46)
